KCNJ5 (Homo sapiens): relations recorded in MSigDB transcription factor motif sets

KCNJ5 has its expression controlled by FOXC1; FOXF2; FOXO1; FOXO3; FOXO4.